# ring dermoid of cornea

Organism: Danio rerio
Source: Alliance of Genome Resources disease annotations
Evidence codes: IEA electronic annotation

A corneal disease characterized by annular limbal dermoids with corneal and conjunctival extension that has material basis in heterozygous mutation in the PITX2 gene on chromosome 4q25.

Associated genes (1):
- pitx2 (paired-like homeodomain 2): implicated via orthology, IEA based on PITX2 (Hsa)

Identifier: DOID:0111548
Synonyms: bilateral, annular limbal dermoids with corneal and conjunctival extension; RDC; ring dermoid syndrome
Parent terms: is a autosomal dominant disease; is a corneal disease; is a dermoid cyst; is a conjunctival disease
